Organism: Homo sapiens
Source: ChEA3 tissue library, adipose
Content: genes co-expressed with the factor in samples of this tissue

Co-expressed genes (300):
PARP11, TMEM131, MED1, SCAF4, RSF1, EIF4G3, ATP7A, NCOA6, MED14, ZNF8, ZNF507, ANKRD44, QSER1, ZNF585A, SBNO1, EMSY, PDS5B, ZFHX4, CLASP1, TANC2, CAMSAP2, GMEB1, VIRMA, BPTF, AHI1,
ERC1, BRWD3, SYT2, MBD5, ANKRD17, RALGAPB, LARP4B, SEC24B, CDC73, CNOT4, RBSN, NSUN4, WDR35, NIPBL, NHSL1, ZNF234, VTI1A, STK3, TPR, ABI2, KIF3A, CNOT2, LMBR1, BTBD7, CNTRL,
SYNRG, MED23, CBX5, RP11-274B21.1, KMT2A, CDK12, TUT4, TRIP11, ZNF134, R3HDM1, DENND2C, DDI2, BDP1, CEP83, SLC35D4, DYM, ZFC3H1, KAT6B, SETD5, ZNF654, VPS13B, PHAF1, PHF3, HSPA4L, LIN54,
TYW5, NPAT, TRAPPC2, CNOT1, IFT81, NEU3, ZC3H14, MANSC1, IWS1, MED13, PHLPP2, TMEM130, PHF6, BOD1L1, SCLT1, RAD51D, PEAK1, TCERG1, ZEB1, EYA3, TEX10, SAP130, GATAD2B, NF1, RAPH1,
PCNX4, AFF4, DPYSL2, AC090094.1, CGAS, CREB3L2, GSK3B, ZNF445, GJC1, NPIPA7, LRRFIP1P1, CHD6, KAT6A, SLC4A5, SRCAP, CEP295, BRD10, CRLF3, PHF12, NIN, TRIP12, PPIP5K2, ALG11, PHF21A, RP11-226E21.4,
ZNF28, NHS, ZNF674, BLOC1S6, ZNF713, ZNF551, ZBTB25, CHD7, RP11-325O24.5, TERF1, USF3, ZBED6, MLLT10, NFX1, GOLGB1, ZC3H12C, MAML2, LRIG2, PRRC2C, ZNF660, ESYT3, RNF111, ZNF609, CDC42BPA, ZNF585B,
EP300, RP11-157G21.2, CCDC90B, ZNHIT6, PCDHGC4, GRK4, ATXN2, SMARCC1, SFT2D2, GAPVD1, TCF20, RP11-244H3.4, YLPM1, NAA15, RUNX1T1, HELZ, CKAP5, CCDC171, PAXIP1, KIAA1328, TBC1D32, XRN1, ARFGEF1, PKNOX1, ARHGEF9,
CSPG4P12, LRP6, TBC1D8B, PRDM2, ZNF721, MIPOL1, ORC4, RAPGEF6, AAK1, FER, C2CD3, FBXL20, TMEM45A, NCOA3, CLIP1, PHF20L1, RPAP2, ADAMTSL3, GPATCH8, TGS1, NCOA7, AL023875.1, OCLM, USP34, DDHD1,
ZNF587, MTCL2, GIGYF2, MTPAP, DOCK5, KMT2E, ZKSCAN3, KIF2A, KDM5A, ZNF347, PIAS1, ZNF292, CPLANE1, ALMS1, ATP11B, BRAF, PCM1, NCKAP5, ZNF81, ANKRD42, TTLL4, ZNF14, NHSL2, ZNF665, SCAPER,
DNAJC10, IRAK1BP1, SMCR8, ZNF677, MAML3, SANBR, DDX10, DNAH10, NLRP12, USP9X, PAPOLG, TBC1D31, AEBP2, FAM117B, AC141586.5, NEDD4, ZNF236, SENP1, BCAS4, PACRGL, MORC4, ZNF623, BAZ2B, BSN, ZNF737,
DNAH7, HIVEP1, ANKRD36BP2, ZNF486, UBN2, OTUD4, RASEF, RNF115, PM20D2, DDX46, EBLN2, RNF214, KCTD1, MPHOSPH9, R3HCC1L, NEK1, CEP350, ARSK, NME9, ICE1, CEP128, KIAA0586, AP1S3, SLC60A2, SEC61A2,
ASH1L, SMC5, BCLAF1, ZC3H13, LATS1, SPDYE16, WFDC11, APC, L3MBTL3, SPIDR, CDH8, FGD6, RP11-331G2.6, RP11-58E21.1, XYLB, HYPK, RP11-1035H13.3, PTCHD1, ASTN2, PCDHGA8, ZNF714, JMY, RTF1, GCNT2, SPICE1

Transcription factor: RFX7 (regulatory factor X7)
